Protein phosphatase 1A (PPM1A)
Therapeutic Target Database, clinical trial target

Gene: PPM1A
Synonyms: Protein phosphatase IA; Protein phosphatase 2C isoform alpha; PP2C-alpha
Class: PP2C family
EC number: EC 3.1.3.16
Function: Enzyme with a broad specificity. Negatively regulates TGF-beta signaling through dephosphorylating SMAD2 and SMAD3, resulting in their dissociation from SMAD4, nuclear export of the SMADs and termination of the TGF-beta-mediated signaling. Dephosphorylates PRKAA1 and PRKAA2. Plays an important role in the termination of TNF-alpha-mediated NF-kappa-B activation through dephosphorylating and inactivating IKBKB/IKKB.

Drugs by highest clinical status
Phase 3: VP-102 (inhibitor)
